# limb connective tissue

Organism: Mus musculus
Source: Alliance of Genome Resources curated wild-type expression
Aspect: anatomical structure

Genes expressed here (1):
- Sostdc1 (sclerostin domain containing 1): (TS27, knock-in reporter) PMID:23994639

Further genes annotated to more specific terms (7):
Adgre1 Fmod Pdgfra Pecam1 Plec Tppp3 Wdpcp

Identifier: EMAPA:37313
Parent terms: is a connective tissue; part of limb
Child terms with annotated genes: digit connective tissue (1); hindlimb connective tissue (6)
